# cellular response to osmotic stress

Organism: Nakaseomyces glabratus CBS 138
Source: Gene Ontology annotations
Aspect: biological process
Evidence codes: IEA electronic annotation; IMP mutant phenotype

Any process that results in a change in state or activity of a cell (in terms of movement, secretion, enzyme production, gene expression, etc.) as a result of a stimulus indicating an increase or decrease in the concentration of solutes outside the organism or cell.

Genes annotated directly (2):
- SKY1 (serine/threonine protein kinase SKY1): acts upstream of or within, IMP PMID:35601106
- STE20 (mitogen-activated protein kinase kinase kinase kinase STE20): acts upstream of or within, IMP PMID:15164359

Genes annotated directly: acts upstream of or within, IEA (7):
ADA2 CAGL0A04301g CAGL0B03509g CAGL0C00517g CAGL0C04499g CAGL0I05038g HOG1

Further genes annotated to more specific terms (3):
STE11, CAGL0E05940g, CBK1

Identifier: GO:0071470
Synonyms: cellular osmotic response; cellular osmotic stress response
Parent terms: is a response to osmotic stress; is a cellular response to chemical stress; is a cellular response to abiotic stimulus
Child terms with annotated genes: cellular response to salt stress (1); cellular hyperosmotic response (2)
